Relations of Homo sapiens TSPAN7 in curated interaction databases, through Pathway Commons

TSPAN7 interacts with ADRB2 (IntAct/BioGRID) [PMID 28298427]; BBS1 (BioGRID) [PMID 18000879]; BTG3 (IntAct) [PMID 35914814]; BUD31 (IntAct/BioGRID) [PMID 28298427]; CACNA1A (IntAct/BioGRID) [PMID 21078624]; CCR2 (IntAct/BioGRID) [PMID 28298427]; CCR9 (IntAct/BioGRID) [PMID 28298427]; CHRM2 (IntAct/BioGRID) [PMID 28298427]; CHRM4 (IntAct/BioGRID) [PMID 28298427]; CREB3 (IntAct/BioGRID) [PMID 21516116]; DRD2 (IntAct/BioGRID) [PMID 28298427]; FAM209A (IntAct/BioGRID) [PMID 32296183]; FYTTD1 (HPRD) [PMID 16169070]; GNRHR (IntAct/BioGRID) [PMID 28298427]; GPR152 (IntAct/BioGRID) [PMID 32296183]; GPR35 (IntAct/BioGRID) [PMID 28298427]; HAVCR2 (IntAct/BioGRID) [PMID 28514442, 33961781]; HTR4 (IntAct/BioGRID) [PMID 28298427]; ITGA3 (HPRD) [PMID 11387256]; ITGB1 (HPRD) [PMID 11387256]; KPTN (BioGRID) [PMID 17353931]; LHFPL5 (IntAct/BioGRID) [PMID 32296183]; LMNA (BioGRID) [PMID 24623722]; LTB4R2 (IntAct/BioGRID) [PMID 28298427]; MEOX2 (BioGRID) [PMID 32296183].
TSPAN7 interacts with OXTR (IntAct/BioGRID) [PMID 28298427]; PLD5 (BioGRID) [PMID 33961781]; RBL1 (IntAct) [PMID 17353931]; SMO (IntAct/BioGRID) [PMID 28298427].